Organism: Gallus gallus
Source: Gene Ontology annotations
Aspect: biological process
Evidence codes: IEA electronic annotation; ISS sequence or structural similarity

Genes annotated directly (2):
- CCND1 (cyclin D1): involved in, ISS
- PRKDC (protein kinase, DNA-activated, catalytic polypeptide): involved in, IEA; ISS

Genes annotated directly: involved in, IEA (6):
- FBXO31 (F-box protein 31)
- RFWD3 (ring finger and WD repeat domain 3)
- RPA2 (replication protein A2)
- RPS27L (ribosomal protein S27 like)
- SDE2 (SDE2 telomere maintenance homolog)
- WAC (WW domain containing adaptor with coiled-coil)

GO term: mitotic G1 DNA damage checkpoint signaling
A signal transduction process that contributes to a mitotic cell cycle G1/S transition DNA damage checkpoint.
Identifier: GO:0031571
Synonyms: intracellular signal transduction involved in G1 DNA damage checkpoint; intracellular signal transduction involved in G1/S DNA damage checkpoint; intracellular signal transduction pathway involved in G1 DNA damage checkpoint; intracellular signal transduction pathway involved in G1/S DNA damage checkpoint; intracellular signaling cascade involved in G1 DNA damage checkpoint; intracellular signaling cascade involved in G1/S DNA damage checkpoint
Parent terms: is a mitotic DNA damage checkpoint signaling; is a mitotic G1/S transition checkpoint signaling
